# M2 macrophage, Skin, Melanoma

Organism: Homo sapiens
Source: CellMarker 2.0
Tissue: Skin
Condition: Melanoma

Marker genes (1):
- CD163 (CD163 molecule): experiment (PMID 31948941)

Cell Ontology: CL:0000890
Papers: Linking transcriptomic and imaging data defines features of a favorable tumor immune microenvironment (TIME) and identifies a combination biomarker for primary melanoma. Cancer research 2020 (PMID 31948941)
